# congenital disorder of glycosylation type IIh

Organism: Homo sapiens
Source: Alliance of Genome Resources disease annotations
Evidence codes: IAGP association of genotype and phenotype

A congenital disorder of glycosylation type II that has material basis in a mutation of the COG8 gene on chromosome 16q22.1.

Associated genes (1):
- COG8 (component of oligomeric golgi complex 8): implicated, IAGP

Identifier: DOID:0070260
Synonyms: carbohydrate deficient glycoprotein syndrome type IIh; CDG2H; CDG IIh; CDGIIH; CDG IIIH; COG8-CDG
Parent terms: is a congenital disorder of glycosylation type II; is a autosomal recessive disease
